# phenol-containing compound catabolic process

Organism: Homo sapiens
Source: Harmonizome dataset GO Biological Process Annotations
Set type: biological process
Association: gene-biological process associations from curated gene annotations
Measurement: association by literature curation

The chemical reactions and pathways resulting in the breakdown of a phenol, any compound containing one or more hydroxyl groups directly attached to an aromatic carbon ring. (Gene Ontology, GO_0019336)

Genes (7):
DBH, COMT, MAOB, DIO3, LRTOMT, MAOA, SLC6A3

Link: http://amigo.geneontology.org/amigo/term/GO:0019336
